HP_LUMBAR_SCOLIOSIS
Homo sapiens, MSigDB 2026.2.Hs, Human Phenotype Ontology

Lumbar scoliosis

Exact source: HP:0004626

Members (19):
HYAL1 TBC1D24 PLK4 NIN LONP1 ATP6V1B2 GNPTAB COL2A1 TRA2B ASH1L AP1G1 RPL10 SLC13A1 IDH1 ALMS1 SLC35B2 PAPSS2 FGF4 ATG7
